Set: Subcutaneous Fat, Abdominal
Species: Homo sapiens
Database: Enrichr library PhenGenI Association 2021
Set type: genes mapped to variants associated with a trait
Resource: https://www.ncbi.nlm.nih.gov/gap/phegeni

Genes (74):
- AASDHPPT (aminoadipate-semialdehyde dehydrogenase-phosphopantetheinyl transferase)
- ADAM18 (ADAM metallopeptidase domain 18)
- ADAM3A (ADAM metallopeptidase domain 3A (pseudogene))
- ADAMTS9-AS2 (ADAMTS9 antisense RNA 2)
- ALX3 (ALX homeobox 3)
- ANKRD19P (ankyrin repeat domain 19, pseudogene)
- ATP5MC2P2 (ATP5MC2 pseudogene 2)
- BACH2 (BACH transcriptional regulator 2)
- BCL6 (BCL6 transcription repressor)
- BICD2 (BICD cargo adaptor 2)
- BTF3P7 (basic transcription factor 3 pseudogene 7)
- CAAP1 (caspase activity and apoptosis inhibitor 1)
- CICP17 (capicua transcriptional repressor pseudogene 17)
- CNTN6 (contactin 6)
- CNTNAP2 (contactin associated protein 2)
- CYP2E1 (cytochrome P450 family 2 subfamily E member 1)
- DCP1A (decapping mRNA 1A)
- DNAH10 (dynein axonemal heavy chain 10)
- EPHB1 (EPH receptor B1)
- EYA2 (EYA transcriptional coactivator and phosphatase 2)
- GARIN3P1 (GARIN3 pseudogene 1)
- GUCY1A2 (guanylate cyclase 1 soluble subunit alpha 2)
- HMGB3P17 (high mobility group box 3 pseudogene 17)
- KIAA0087 (KIAA0087 lncRNA)
- KRT8P33 (keratin 8 pseudogene 33)
- LARGE1 (LARGE xylosyl- and glucuronyltransferase 1)
- LPP-AS2 (LPP antisense RNA 2)
- LUZP2 (leucine zipper protein 2)
- LY86 (lymphocyte antigen 86)
- MIR3659 (microRNA 3659)
- MIR5702 (microRNA 5702)
- MRPS36P5 (mitochondrial ribosomal protein S36 pseudogene 5)
- NYAP2 (neuronal tyrosine-phosphorylated phosphoinositide-3-kinase adaptor 2)
- OPCML (opioid binding protein/cell adhesion molecule like)
- OR7M1P (olfactory receptor family 7 subfamily M member 1 pseudogene)
- OTOL1 (otolin 1)
- POM121L12 (POM121 transmembrane nucleoporin like 12)
- PPP2R3A (protein phosphatase 2 regulatory subunit B''alpha)
- RIMKLBP2 (ribosomal modification protein rimK like family member B pseudogene 2)
- RNA5SP267 (RNA, 5S ribosomal pseudogene 267)
- RORB (RAR related orphan receptor B)
- RPL13P14 (ribosomal protein L13 pseudogene 14)
- RPL18P1 (ribosomal protein L18 pseudogene 1)
- RPL23AP76 (ribosomal protein L23a pseudogene 76)
- RPL24P7 (RPL24 pseudogene 7)
- RPL27AP8 (ribosomal protein L27a pseudogene 8)
- RPS14 (ribosomal protein S14)
- RPS18P12 (ribosomal protein S18 pseudogene 12)
- RPS25P4 (ribosomal protein S25 pseudogene 4)
- RPS27P21 (ribosomal protein S27 pseudogene 21)
- RPS2P38 (ribosomal protein S2 pseudogene 38)
- RREB1 (ras responsive element binding protein 1)
- SLC7A10 (solute carrier family 7 member 10)
- SNX10 (sorting nexin 10)
- SORBS2 (sorbin and SH3 domain containing 2)
- SUCLA2 (succinate-CoA ligase ADP-forming subunit beta)
- TAL2 (TAL bHLH transcription factor 2)
- TBC1D23 (TBC1 domain family member 23)
- TBXT (T-box transcription factor T)
- TIMP3 (TIMP metallopeptidase inhibitor 3)
- TMEM38B (transmembrane protein 38B)
- TOMM22P6 (TOMM22 pseudogene 6)
- TOX (thymocyte selection associated high mobility group box)
- TP73 (tumor protein p73)
- TRAK1 (trafficking kinesin protein 1)
- TUBB6P1 (tubulin beta 6 class V pseudogene 1)
- UBE2E2-DT (UBE2E2 divergent transcript)
- UBL4B (ubiquitin like 4B)
- VPS18 (VPS18 core subunit of CORVET and HOPS complexes)
- VTI1BP1 (vesicle transport through interaction with t-SNAREs 1B pseudogene 1)
- ZC3H11B (zinc finger CCCH-type containing 11B)
- ZFAT (zinc finger and AT-hook domain containing)
- ZNF664-FAM101A
- ZNF664 (zinc finger protein 664)
